RPF1
Homo sapiens, Enrichr library huMAP

Set type: proteins that physically interact with the named protein or belong to its complex
Resource: http://proteincomplexes.org/

Genes (27):
- CCDC137 (coiled-coil domain containing 137)
- CEBPZ (CCAAT enhancer binding protein zeta)
- DDX10 (DEAD-box helicase 10)
- DDX24 (DEAD-box helicase 24)
- DDX27 (DEAD-box helicase 27)
- DDX56 (DEAD-box helicase 56)
- DHX30 (DExH-box helicase 30)
- GAR1 (GAR1 ribonucleoprotein)
- GLYR1 (glyoxylate reductase 1 homolog)
- GNL3 (G protein nucleolar 3)
- GZF1 (GDNF inducible zinc finger protein 1)
- HERC5 (HECT and RLD domain containing E3 ubiquitin protein ligase 5)
- IMP3 (IMP U3 small nucleolar ribonucleoprotein 3)
- KRI1 (KRI1 homolog)
- NIFK (nucleolar protein interacting with the FHA domain of MKI67)
- NOP53 (NOP53 ribosome biogenesis factor)
- NSA2 (NSA2 ribosome biogenesis factor)
- NSD2 (nuclear receptor binding SET domain protein 2)
- PAK1IP1 (PAK1 interacting protein 1)
- POP1 (POP1 ribonuclease P/MRP subunit)
- RPF2 (ribosome production factor 2 homolog)
- RPS26 (ribosomal protein S26)
- RRP8 (ribosomal RNA processing 8)
- STAU1 (staufen double-stranded RNA binding protein 1)
- TTF1 (transcription termination factor 1)
- ZNF770 (zinc finger protein 770)
- ZNF771 (zinc finger protein 771)
